Organism: Homo sapiens
Source: miEAA, NPInter mature

microRNAs (11):
- hsa-miR-144-3p
- hsa-miR-507
- hsa-miR-541-3p
- hsa-miR-187-3p
- hsa-miR-513c-5p
- hsa-miR-514b-3p
- hsa-miR-1272
- hsa-miR-3167
- hsa-miR-577
- hsa-miR-145-3p
- hsa-miR-557

microRNA set: VCAM1
